Phenotype: utilization of carbon source: decreased (glycerol)
Species: Candida albicans SC5314
Database: Candida Genome Database phenotype annotations
Parent terms: is a utilization of carbon source: decreased

Genes whose perturbation gives this phenotype (8):
- FOX2 (bifunctional hydroxyacyl-CoA dehydrogenase/enoyl-CoA hydratase): null, homozygous diploid, classical genetics PMID:17158734
- HGT10 (glucose-inactivated glycerol proton symporter): null, homozygous diploid, classical genetics PMID:19383674
- KRE9 (Kre9p): null, homozygous diploid, classical genetics PMID:9707560
- NUO1 (Nuo1p): null, homozygous diploid, classical genetics PMID:25801605
- NUO2 (Nuo2p): null, homozygous diploid, classical genetics PMID:25801605
- SAK1: null, homozygous diploid, classical genetics PMID:28337802
- SNF6: repressible, heterozygous diploid, classical genetics, repressible conditions (+doxycycline) PMID:29152582
- WOR1 (transcription factor WOR1): overexpression, homozygous diploid, classical genetics PMID:34202465
